Organism: Homo sapiens
Source: miEAA, MNDR precursor

microRNAs (546):
hsa-let-7a-1 hsa-let-7a-2 hsa-let-7a-3 hsa-let-7b hsa-let-7c hsa-let-7d hsa-let-7e hsa-let-7f-1 hsa-let-7f-2 hsa-let-7g hsa-let-7i hsa-mir-1-1 hsa-mir-1-2 hsa-mir-100 hsa-mir-101-1 hsa-mir-101-2 hsa-mir-103a-1 hsa-mir-103a-2 hsa-mir-103b-1 hsa-mir-103b-2 hsa-mir-105-1 hsa-mir-105-2 hsa-mir-106a hsa-mir-106b hsa-mir-107
hsa-mir-10a hsa-mir-10b hsa-mir-1179 hsa-mir-1180 hsa-mir-1181 hsa-mir-1183 hsa-mir-1202 hsa-mir-1207 hsa-mir-122 hsa-mir-1224 hsa-mir-1227 hsa-mir-1228 hsa-mir-1229 hsa-mir-1231 hsa-mir-1233-1 hsa-mir-1233-2 hsa-mir-1234 hsa-mir-1236 hsa-mir-124-1 hsa-mir-124-2 hsa-mir-124-3 hsa-mir-1245a hsa-mir-1245b hsa-mir-1246 hsa-mir-1247
hsa-mir-1249 hsa-mir-1256 hsa-mir-1258 hsa-mir-125a hsa-mir-125b-1 hsa-mir-125b-2 hsa-mir-126 hsa-mir-1260a hsa-mir-1266 hsa-mir-127 hsa-mir-1271 hsa-mir-1273c hsa-mir-1275 hsa-mir-128-1 hsa-mir-128-2 hsa-mir-1285-1 hsa-mir-1285-2 hsa-mir-1286 hsa-mir-1287 hsa-mir-129-1 hsa-mir-129-2 hsa-mir-1290 hsa-mir-1293 hsa-mir-1296 hsa-mir-1297
hsa-mir-1299 hsa-mir-1301 hsa-mir-1302-1 hsa-mir-1302-2 hsa-mir-1302-3 hsa-mir-1302-4 hsa-mir-1302-5 hsa-mir-1302-6 hsa-mir-1302-7 hsa-mir-1302-8 hsa-mir-1303 hsa-mir-1305 hsa-mir-130a hsa-mir-130b hsa-mir-132 hsa-mir-1322 hsa-mir-1323 hsa-mir-133a-1 hsa-mir-133a-2 hsa-mir-133b hsa-mir-134 hsa-mir-135a-1 hsa-mir-135a-2 hsa-mir-135b hsa-mir-136
hsa-mir-137 hsa-mir-138-1 hsa-mir-138-2 hsa-mir-139 hsa-mir-140 hsa-mir-141 hsa-mir-142 hsa-mir-143 hsa-mir-144 hsa-mir-145 hsa-mir-1469 hsa-mir-146a hsa-mir-146b hsa-mir-1471 hsa-mir-147a hsa-mir-147b hsa-mir-148a hsa-mir-148b hsa-mir-149 hsa-mir-150 hsa-mir-151a hsa-mir-151b hsa-mir-152 hsa-mir-153-1 hsa-mir-153-2
hsa-mir-154 hsa-mir-155 hsa-mir-15a hsa-mir-15b hsa-mir-16-1 hsa-mir-16-2 hsa-mir-17 hsa-mir-181a-1 hsa-mir-181a-2 hsa-mir-181b-1 hsa-mir-181b-2 hsa-mir-181c hsa-mir-181d hsa-mir-182 hsa-mir-1827 hsa-mir-183 hsa-mir-184 hsa-mir-185 hsa-mir-186 hsa-mir-187 hsa-mir-188 hsa-mir-18a hsa-mir-18b hsa-mir-1909 hsa-mir-190a
hsa-mir-190b hsa-mir-191 hsa-mir-1915 hsa-mir-192 hsa-mir-193a hsa-mir-193b hsa-mir-194-1 hsa-mir-194-2 hsa-mir-195 hsa-mir-196a-1 hsa-mir-196a-2 hsa-mir-196b hsa-mir-197 hsa-mir-198 hsa-mir-199a-1 hsa-mir-199a-2 hsa-mir-199b hsa-mir-19a hsa-mir-19b-1 hsa-mir-19b-2 hsa-mir-200a hsa-mir-200b hsa-mir-200c hsa-mir-202 hsa-mir-204
hsa-mir-205 hsa-mir-208a hsa-mir-208b hsa-mir-20a hsa-mir-20b hsa-mir-21 hsa-mir-210 hsa-mir-211 hsa-mir-2110 hsa-mir-212 hsa-mir-214 hsa-mir-215 hsa-mir-216a hsa-mir-216b hsa-mir-217 hsa-mir-218-1 hsa-mir-218-2 hsa-mir-22 hsa-mir-221 hsa-mir-222 hsa-mir-223 hsa-mir-224 hsa-mir-2355 hsa-mir-23a hsa-mir-23b
hsa-mir-24-1 hsa-mir-24-2 hsa-mir-25 hsa-mir-26a-1 hsa-mir-26a-2 hsa-mir-26b hsa-mir-27a hsa-mir-27b hsa-mir-28 hsa-mir-2861 hsa-mir-296 hsa-mir-297 hsa-mir-298 hsa-mir-299 hsa-mir-29a hsa-mir-29b-1 hsa-mir-29b-2 hsa-mir-29c hsa-mir-300 hsa-mir-301a hsa-mir-301b hsa-mir-302a hsa-mir-302b hsa-mir-302c hsa-mir-302d
hsa-mir-302e hsa-mir-302f hsa-mir-30a hsa-mir-30b hsa-mir-30c-1 hsa-mir-30c-2 hsa-mir-30d hsa-mir-30e hsa-mir-31 hsa-mir-3130-1 hsa-mir-3130-2 hsa-mir-3148 hsa-mir-3151 hsa-mir-3163 hsa-mir-3179-1 hsa-mir-3179-2 hsa-mir-3179-3 hsa-mir-3186 hsa-mir-3196 hsa-mir-32 hsa-mir-320a hsa-mir-320b-1 hsa-mir-320b-2 hsa-mir-320c-1 hsa-mir-320c-2
hsa-mir-320d-1 hsa-mir-320d-2 hsa-mir-320e hsa-mir-323a hsa-mir-323b hsa-mir-324 hsa-mir-325 hsa-mir-326 hsa-mir-328 hsa-mir-329-1 hsa-mir-329-2 hsa-mir-330 hsa-mir-331 hsa-mir-335 hsa-mir-337 hsa-mir-338 hsa-mir-339 hsa-mir-33a hsa-mir-33b hsa-mir-340 hsa-mir-342 hsa-mir-345 hsa-mir-346 hsa-mir-34a hsa-mir-34b
hsa-mir-34c hsa-mir-361 hsa-mir-362 hsa-mir-363 hsa-mir-365a hsa-mir-365b hsa-mir-367 hsa-mir-369 hsa-mir-370 hsa-mir-371a hsa-mir-372 hsa-mir-373 hsa-mir-374a hsa-mir-374b hsa-mir-375 hsa-mir-376a-1 hsa-mir-376a-2 hsa-mir-376b hsa-mir-376c hsa-mir-377 hsa-mir-378a hsa-mir-378b hsa-mir-378c hsa-mir-378d-1 hsa-mir-378d-2
hsa-mir-378e hsa-mir-378f hsa-mir-378g hsa-mir-378h hsa-mir-378i hsa-mir-379 hsa-mir-381 hsa-mir-382 hsa-mir-383 hsa-mir-384 hsa-mir-3940 hsa-mir-409 hsa-mir-410 hsa-mir-411 hsa-mir-421 hsa-mir-422a hsa-mir-423 hsa-mir-424 hsa-mir-425 hsa-mir-4257 hsa-mir-429 hsa-mir-4306 hsa-mir-431 hsa-mir-432 hsa-mir-433
hsa-mir-448 hsa-mir-449a hsa-mir-449b hsa-mir-449c hsa-mir-450a-1 hsa-mir-450a-2 hsa-mir-450b hsa-mir-451a hsa-mir-451b hsa-mir-452 hsa-mir-454 hsa-mir-455 hsa-mir-483 hsa-mir-484 hsa-mir-485 hsa-mir-487a hsa-mir-487b hsa-mir-488 hsa-mir-489 hsa-mir-490 hsa-mir-491 hsa-mir-492 hsa-mir-493 hsa-mir-494 hsa-mir-495
hsa-mir-497 hsa-mir-498 hsa-mir-499a hsa-mir-499b hsa-mir-500a hsa-mir-500b hsa-mir-501 hsa-mir-502 hsa-mir-503 hsa-mir-504 hsa-mir-505 hsa-mir-506 hsa-mir-507 hsa-mir-508 hsa-mir-509-1 hsa-mir-509-2 hsa-mir-509-3 hsa-mir-510 hsa-mir-511 hsa-mir-512-1 hsa-mir-512-2 hsa-mir-513a-1 hsa-mir-513a-2 hsa-mir-513b hsa-mir-513c
hsa-mir-514a-1 hsa-mir-514a-2 hsa-mir-514a-3 hsa-mir-515-1 hsa-mir-515-2 hsa-mir-516a-1 hsa-mir-516a-2 hsa-mir-516b-1 hsa-mir-516b-2 hsa-mir-517a hsa-mir-517c hsa-mir-518a-1 hsa-mir-518a-2 hsa-mir-518b hsa-mir-518c hsa-mir-518e hsa-mir-518f hsa-mir-519a-1 hsa-mir-519a-2 hsa-mir-519b hsa-mir-519c hsa-mir-519d hsa-mir-519e hsa-mir-520a hsa-mir-520b
hsa-mir-520c hsa-mir-520d hsa-mir-520e hsa-mir-520f hsa-mir-520g hsa-mir-520h hsa-mir-521-1 hsa-mir-521-2 hsa-mir-522 hsa-mir-523 hsa-mir-524 hsa-mir-525 hsa-mir-526a-1 hsa-mir-526a-2 hsa-mir-526b hsa-mir-527 hsa-mir-532 hsa-mir-539 hsa-mir-542 hsa-mir-544a hsa-mir-544b hsa-mir-545 hsa-mir-548a-1 hsa-mir-548a-2 hsa-mir-548a-3
hsa-mir-548b hsa-mir-548c hsa-mir-548d-1 hsa-mir-548d-2 hsa-mir-550a-1 hsa-mir-550a-2 hsa-mir-550a-3 hsa-mir-550b-1 hsa-mir-550b-2 hsa-mir-551a hsa-mir-552 hsa-mir-557 hsa-mir-561 hsa-mir-564 hsa-mir-567 hsa-mir-569 hsa-mir-570 hsa-mir-571 hsa-mir-572 hsa-mir-574 hsa-mir-575 hsa-mir-577 hsa-mir-582 hsa-mir-583 hsa-mir-584
hsa-mir-589 hsa-mir-590 hsa-mir-591 hsa-mir-592 hsa-mir-593 hsa-mir-595 hsa-mir-596 hsa-mir-598 hsa-mir-599 hsa-mir-600 hsa-mir-601 hsa-mir-602 hsa-mir-603 hsa-mir-605 hsa-mir-608 hsa-mir-610 hsa-mir-611 hsa-mir-612 hsa-mir-614 hsa-mir-615 hsa-mir-616 hsa-mir-617 hsa-mir-619 hsa-mir-621 hsa-mir-622
hsa-mir-624 hsa-mir-625 hsa-mir-627 hsa-mir-628 hsa-mir-629 hsa-mir-630 hsa-mir-632 hsa-mir-633 hsa-mir-635 hsa-mir-636 hsa-mir-637 hsa-mir-638 hsa-mir-640 hsa-mir-641 hsa-mir-642a hsa-mir-642b hsa-mir-646 hsa-mir-647 hsa-mir-648 hsa-mir-650 hsa-mir-652 hsa-mir-654 hsa-mir-655 hsa-mir-657 hsa-mir-658
hsa-mir-659 hsa-mir-660 hsa-mir-661 hsa-mir-662 hsa-mir-663a hsa-mir-663b hsa-mir-668 hsa-mir-671 hsa-mir-675 hsa-mir-7-1 hsa-mir-7-2 hsa-mir-7-3 hsa-mir-708 hsa-mir-711 hsa-mir-718 hsa-mir-744 hsa-mir-758 hsa-mir-760 hsa-mir-765 hsa-mir-766 hsa-mir-767 hsa-mir-769 hsa-mir-873 hsa-mir-874 hsa-mir-885
hsa-mir-9-1 hsa-mir-9-2 hsa-mir-9-3 hsa-mir-922 hsa-mir-92a-1 hsa-mir-92a-2 hsa-mir-92b hsa-mir-93 hsa-mir-933 hsa-mir-935 hsa-mir-938 hsa-mir-941-1 hsa-mir-941-3 hsa-mir-941-4 hsa-mir-942 hsa-mir-944 hsa-mir-95 hsa-mir-96 hsa-mir-98 hsa-mir-99a hsa-mir-99b

microRNA set: Prion disease
